Organism: Rattus norvegicus
Source: Alliance of Genome Resources disease annotations
Evidence codes: IEA electronic annotation

Associated genes (1):
- Dst (dystonin): implicated via orthology, IEA based on DST (Hsa), Dst (Mmu)

Disease: hereditary sensory and autonomic neuropathy type 6
A hereditary sensory and autonomic neuropathy characterized by neonatal hypotonia, respiratory and feeding difficulties, impaired psychomotor development, and autonomic abnormalities that has material basis in homozygous or compound heterozygous in the DST gene on chromosome 6p12.
Identifier: DOID:0070151
Synonyms: hereditary sensory and autonomic neuropathy, type VI; HSAN6; HSAN VI
Parent terms: is a hereditary sensory and autonomic neuropathy; is a autosomal recessive disease
